# PMC4206873-srep06566-s6.xls-Sheet1-Integrative Investigation On Breast Cancer In ER PR And HER2-defined Subgroups Using mRNA And miRNA Expression Profiling Xiaofeng Dai Ana Chen Zhonghu Bai ERBB2

Organism: Homo sapiens
Source: Enrichr library Rummagene kinases
Set type: gene sets mined from supplementary tables of open-access papers
Resource: https://rummagene.com/

Genes (43):
- ARHGAP11A (Rho GTPase activating protein 11A)
- ACSL5 (acyl-CoA synthetase long chain family member 5)
- ACVR1B (activin A receptor type 1B)
- AP3S2 (adaptor related protein complex 3 subunit sigma 2)
- APEX1 (apurinic/apyrimidinic endodeoxyribonuclease 1)
- ANKRD13D (ankyrin repeat domain 13D)
- ARC (activity regulated cytoskeleton associated protein)
- ATP10D (ATPase phospholipid transporting 10D (putative))
- AKR1D1 (aldo-keto reductase family 1 member D1)
- ANGPT1 (angiopoietin 1)
- APC (APC regulator of Wnt signaling pathway)
- ABCA9 (ATP binding cassette subfamily A member 9)
- NAAA (N-acylethanolamine acid amidase)
- ATP5MGL (ATP synthase membrane subunit g like)
- ADO (2-aminoethanethiol dioxygenase)
- BACH1 (BTB domain and CNC homolog 1)
- ANXA7 (annexin A7)
- ZNF136 (zinc finger protein 136)
- SDHAF3 (succinate dehydrogenase complex assembly factor 3)
- BCL9L (BCL9 like)
- WDR45B (WD repeat domain 45B)
- ASB13 (ankyrin repeat and SOCS box containing 13)
- ADAR (adenosine deaminase RNA specific)
- ADCY2 (adenylate cyclase 2)
- GON7 (GON7 subunit of KEOPS complex)
- ARHGEF4 (Rho guanine nucleotide exchange factor 4)
- ANXA6 (annexin A6)
- ATMIN (ATM interactor)
- ATP5MG (ATP synthase membrane subunit g)
- TICRR (TOPBP1 interacting checkpoint and replication regulator)
- ANKRD1 (ankyrin repeat domain 1)
- B3GLCT (beta 3-glucosyltransferase)
- BAG3 (BAG cochaperone 3)
- ARHGEF2 (Rho/Rac guanine nucleotide exchange factor 2)
- BAHCC1 (BAH domain and coiled-coil containing 1)
- BCL11A (BCL11 transcription factor A)
- TMEM237 (transmembrane protein 237)
- ARHGAP6 (Rho GTPase activating protein 6)
- BOC (BOC cell adhesion associated, oncogene regulated)
- ANGPT2 (angiopoietin 2)
- WAPL (WAPL cohesin release factor)
- BEST1 (bestrophin 1)
- BCAS2 (BCAS2 pre-mRNA processing factor)

Study: PMC4206873
